Cell type: Neutrophils, Embryos
Species: Mus musculus
Database: singleCellBase
Papers: Erythromyeloid progenitors give rise to a population of osteoclasts that contribute to bone homeostasis and repair
Tissue: Embryos

Markers, PMID 31907410 (2):
Ngp Ly6g

Markers, PMID 31907410 (2):
- Ly6g (lymphocyte antigen 6 family member G)
- Ngp (neutrophilic granule protein)
